Organism: Homo sapiens
Source: miEAA, GO Annotations indirect mature

microRNAs (246):
hsa-miR-767-3p, hsa-miR-4691-3p, hsa-miR-6511b-5p, hsa-miR-495-3p, hsa-miR-5590-5p, hsa-miR-100-3p, hsa-miR-6782-5p, hsa-miR-6895-3p, hsa-miR-5189-3p, hsa-miR-548c-5p, hsa-miR-372-5p, hsa-miR-4301, hsa-miR-519a-3p, hsa-miR-548ad-5p, hsa-miR-548h-5p, hsa-miR-493-3p, hsa-miR-8053, hsa-miR-301b-3p, hsa-miR-616-5p, hsa-miR-132-3p, hsa-miR-5680, hsa-miR-524-5p, hsa-miR-212-3p, hsa-miR-548x-5p, hsa-miR-3941,
hsa-miR-5007-3p, hsa-miR-450b-5p, hsa-miR-593-3p, hsa-miR-4442, hsa-miR-548ay-5p, hsa-miR-3155b, hsa-miR-1307-3p, hsa-let-7b-5p, hsa-miR-506-5p, hsa-miR-3617-5p, hsa-miR-548d-5p, hsa-miR-5197-5p, hsa-let-7f-2-3p, hsa-miR-4433a-5p, hsa-miR-3133, hsa-let-7a-3p, hsa-miR-4646-3p, hsa-miR-148a-3p, hsa-miR-192-5p, hsa-miR-548ac, hsa-miR-27a-3p, hsa-miR-607, hsa-miR-4789-3p, hsa-miR-449b-3p, hsa-miR-643,
hsa-miR-1185-1-3p, hsa-miR-744-5p, hsa-miR-335-5p, hsa-miR-548ap-5p, hsa-miR-20b-5p, hsa-miR-135a-5p, hsa-miR-548w, hsa-miR-548ab, hsa-miR-548b-3p, hsa-miR-362-3p, hsa-miR-373-5p, hsa-miR-4668-3p, hsa-miR-548z, hsa-miR-559, hsa-miR-1185-2-3p, hsa-miR-199a-5p, hsa-miR-4280, hsa-miR-6083, hsa-miR-548c-3p, hsa-miR-329-3p, hsa-miR-1229-5p, hsa-miR-520d-5p, hsa-miR-152-3p, hsa-miR-181a-5p, hsa-miR-409-5p,
hsa-miR-4708-3p, hsa-miR-1468-3p, hsa-miR-376c-3p, hsa-miR-3119, hsa-miR-3152-5p, hsa-miR-548bb-3p, hsa-miR-30d-5p, hsa-miR-130b-3p, hsa-miR-181b-5p, hsa-miR-3613-3p, hsa-miR-4638-5p, hsa-miR-30c-5p, hsa-miR-3121-3p, hsa-miR-6818-3p, hsa-miR-124-3p, hsa-miR-27b-3p, hsa-miR-548au-5p, hsa-miR-4803, hsa-miR-106b-5p, hsa-miR-519d-3p, hsa-miR-371b-5p, hsa-miR-1283, hsa-miR-6072, hsa-miR-539-5p, hsa-miR-4786-5p,
hsa-miR-6716-5p, hsa-miR-1284, hsa-miR-6828-3p, hsa-miR-548ar-5p, hsa-miR-181c-5p, hsa-miR-6890-3p, hsa-miR-17-5p, hsa-miR-4659a-5p, hsa-miR-190a-3p, hsa-miR-6776-5p, hsa-miR-6845-3p, hsa-miR-6741-5p, hsa-miR-518a-5p, hsa-miR-4251, hsa-miR-5688, hsa-miR-519b-3p, hsa-miR-1304-3p, hsa-miR-4789-5p, hsa-miR-223-5p, hsa-miR-7-1-3p, hsa-miR-1228-3p, hsa-miR-5011-5p, hsa-miR-4262, hsa-miR-32-3p, hsa-miR-548i,
hsa-miR-5094, hsa-miR-7704, hsa-miR-2276-3p, hsa-miR-548o-5p, hsa-miR-203b-3p, hsa-miR-6746-5p, hsa-miR-129-5p, hsa-miR-520h, hsa-miR-93-5p, hsa-miR-605-5p, hsa-miR-526b-3p, hsa-miR-548aq-5p, hsa-miR-4666a-3p, hsa-miR-215-5p, hsa-miR-6741-3p, hsa-miR-548bb-5p, hsa-miR-664a-3p, hsa-miR-4709-5p, hsa-miR-548ae-5p, hsa-miR-106a-5p, hsa-miR-299-5p, hsa-miR-148b-3p, hsa-miR-377-3p, hsa-miR-548am-5p, hsa-miR-527,
hsa-miR-4286, hsa-miR-4539, hsa-miR-548aj-5p, hsa-miR-30a-5p, hsa-miR-630, hsa-miR-484, hsa-miR-641, hsa-miR-1247-3p, hsa-miR-6891-3p, hsa-miR-197-5p, hsa-miR-7851-3p, hsa-miR-374a-5p, hsa-miR-3132, hsa-miR-4717-5p, hsa-miR-19b-3p, hsa-miR-548y, hsa-miR-2392, hsa-miR-6765-3p, hsa-miR-3942-3p, hsa-miR-19a-3p, hsa-miR-4795-5p, hsa-miR-548g-5p, hsa-miR-128-3p, hsa-miR-181d-5p, hsa-miR-338-5p,
hsa-miR-519c-3p, hsa-miR-1277-5p, hsa-miR-548s, hsa-miR-548f-5p, hsa-miR-4312, hsa-miR-2355-3p, hsa-miR-6742-3p, hsa-miR-3681-3p, hsa-miR-802, hsa-miR-548aw, hsa-miR-4659b-5p, hsa-miR-3666, hsa-miR-4776-3p, hsa-miR-98-3p, hsa-miR-3155a, hsa-miR-561-3p, hsa-miR-3926, hsa-miR-548ak, hsa-miR-92b-3p, hsa-miR-3605-5p, hsa-miR-511-3p, hsa-let-7f-1-3p, hsa-miR-2277-3p, hsa-miR-300, hsa-miR-454-3p,
hsa-miR-1305, hsa-miR-301a-3p, hsa-miR-216a-3p, hsa-miR-149-5p, hsa-miR-2681-5p, hsa-miR-205-3p, hsa-miR-6771-5p, hsa-miR-4433b-5p, hsa-miR-548a-5p, hsa-miR-1972, hsa-miR-26b-3p, hsa-miR-548b-5p, hsa-miR-548d-3p, hsa-miR-3913-3p, hsa-miR-548h-3p, hsa-miR-7-2-3p, hsa-miR-6894-5p, hsa-miR-3161, hsa-miR-30e-5p, hsa-miR-381-3p, hsa-miR-603, hsa-miR-6811-5p, hsa-miR-4428, hsa-miR-520g-3p, hsa-miR-4295,
hsa-miR-371a-5p, hsa-miR-548as-5p, hsa-miR-410-3p, hsa-miR-4681, hsa-let-7b-3p, hsa-miR-6867-5p, hsa-miR-92a-3p, hsa-miR-140-5p, hsa-miR-4284, hsa-miR-8485, hsa-miR-1279, hsa-miR-548j-5p, hsa-miR-187-5p, hsa-miR-4774-3p, hsa-miR-7106-5p, hsa-miR-676-3p, hsa-miR-4686, hsa-miR-3973, hsa-miR-30b-5p, hsa-miR-130a-3p, hsa-miR-20a-5p

microRNA set: very-low-density lipoprotein particle receptor activity (GO:0030229)
